# von Willebrand Factor

Organism: Homo sapiens
Source: Enrichr library dbGaP
Set type: genes mapped to variants associated with a trait
Resource: http://www.ncbi.nlm.nih.gov/gap

Genes (9):
SIPA1L1, CDH2, MYO10, ANKRD6, PSMD1, EPB41L4A, DTHD1, GPD2, EGFLAM
